microRNA set: AUCCCUU
Species: Mus musculus
Database: miEAA, miRBase Seed family mature

microRNAs (2):
mmu-miR-188-5p mmu-miR-7061-3p
